microRNA set: AF127936.7
Species: Homo sapiens
Database: miEAA, NPInter mature

microRNAs (1):
- hsa-miR-106a-3p
